Organism: Homo sapiens
Source: Alliance of Genome Resources disease annotations
Evidence codes: IAGP association of genotype and phenotype

Associated genes (1):
- EXOC6B (exocyst complex component 6B): implicated, IAGP

Disease: spondyloepimetaphyseal dysplasia with joint laxity type 3
A spondyloepimetaphyseal dysplasia with joint laxity characterized by multiple joint dislocations at birth, severe joint laxity, scoliosis, gracile metacarpals and metatarsals, delayed bone age, and poorly ossified carpal and tarsal bones that has material basis in homozygous or compound heterozygous mutation in the EXOC6B gene on chromosome 2p13.2.
Identifier: DOID:0112200
Synonyms: EXOC6B-RELATED CONDITION; SEMDJL3
Parent terms: is a autosomal recessive disease; is a spondyloepimetaphyseal dysplasia with joint laxity
